Gene set: prolonged bleeding time
Species: Homo sapiens
Database: Harmonizome dataset HPO Gene-Disease Associations
Description: Prolongation of the time taken for a standardized skin cut of fixed depth and length to stop bleeding. (Human Phenotype Ontology, HP_0003010)
Link: http://compbio.charite.de/hpoweb/showterm?id=HP:0003010
Set type: phenotype
Association: gene-phenotype associations by mapping disease genes to disease phenotypes
Measurement: association by data aggregation

Genes (21):
TBXAS1 F2 WAS GP1BB ITGB3 HPS1 ITGA2B F5 NBEAL2 SOS1 GP6 GP1BA RUNX1 RIN2 MYH9 VWF CD36 RASGRP2 GATA1 GFI1B GP9
